# GOMF_CARBOHYDRATE_DERIVATIVE_TRANSMEMBRANE_TRANSPORTER_ACTIVITY

Organism: Homo sapiens
Source: MSigDB 2026.2.Hs, GO molecular function

carbohydrate derivative transmembrane transporter activity

Members (58):
ABCC11 ABCC3 ABCC4 ABCC5 ANKH LRRC8A MFSD2A PANX1 SLC15A3 SLC15A4 SLC17A5 SLC17A9 SLC19A1 SLC22A1 SLC22A2 SLC25A17 SLC25A23 SLC25A24 SLC25A25 SLC25A26 SLC25A31 SLC25A4 SLC25A41 SLC25A42 SLC25A5
SLC25A6 SLC28A1 SLC28A2 SLC28A3 SLC29A1 SLC29A2 SLC29A3 SLC29A4 SLC35A1 SLC35A2 SLC35A3 SLC35A4 SLC35A5 SLC35B1 SLC35B2 SLC35B3 SLC35B4 SLC35C1 SLC35D1 SLC35D2 SLC35D3 SLC35D4 SLC35E3 SLC35G3 SLC37A1
SLC37A2 SLC37A4 SLC46A2 SLC50A1 SLC5A1 SLC5A2 SPNS1 UNC93A

Exact source: GO:1901505
